Set: DG(15:0/0:0/22:1n9)
Species: Homo sapiens
Database: Harmonizome dataset HMDB Metabolites of Enzymes
Link: http://www.hmdb.ca/metabolites/HMDB55993
Set type: metabolite
Association: protein-metabolite associations by manual literature curation
Measurement: association by literature curation

Genes (108):
- AGK (acylglycerol kinase)
- AKAP13 (A-kinase anchoring protein 13)
- ARAF (A-Raf proto-oncogene, serine/threonine kinase)
- ARHGAP29 (Rho GTPase activating protein 29)
- ARHGAP45 (Rho GTPase activating protein 45)
- ARHGEF2 (Rho/Rac guanine nucleotide exchange factor 2)
- ARHGEF28 (Rho guanine nucleotide exchange factor 28)
- AWAT1 (acyl-CoA wax alcohol acyltransferase 1)
- AWAT2 (acyl-CoA wax alcohol acyltransferase 2)
- BRAF (B-Raf proto-oncogene, serine/threonine kinase)
- CDC42BPA (CDC42 binding protein kinase alpha)
- CDC42BPB (CDC42 binding protein kinase beta)
- CDC42BPG (CDC42 binding protein kinase gamma)
- CDIPT (CDP-diacylglycerol--inositol 3-phosphatidyltransferase)
- CDS1 (CDP-diacylglycerol synthase 1)
- CDS2 (CDP-diacylglycerol synthase 2)
- CEL (carboxyl ester lipase)
- CHPT1 (choline phosphotransferase 1)
- CIT (citron rho-interacting serine/threonine kinase)
- DAGLA (diacylglycerol lipase alpha)
- DAGLB (diacylglycerol lipase beta)
- DEF8 (differentially expressed in FDCP 8 homolog)
- DGAT1 (diacylglycerol O-acyltransferase 1)
- DGAT2 (diacylglycerol O-acyltransferase 2)
- DGAT2L6 (diacylglycerol O-acyltransferase 2 like 6)
- DGKA (diacylglycerol kinase alpha)
- DGKB (diacylglycerol kinase beta)
- DGKD (diacylglycerol kinase delta)
- DGKE (diacylglycerol kinase epsilon)
- DGKG (diacylglycerol kinase gamma)
- DGKH (diacylglycerol kinase eta)
- DGKI (diacylglycerol kinase iota)
- DGKK (diacylglycerol kinase kappa)
- DGKQ (diacylglycerol kinase theta)
- GAL3ST1 (galactose-3-O-sulfotransferase 1)
- GMIP (GEM interacting protein)
- KSR1 (kinase suppressor of ras 1)
- KSR2 (kinase suppressor of ras 2)
- LIPC (lipase C, hepatic type)
- LIPE (lipase E, hormone sensitive type)
- LIPF (lipase F, gastric type)
- LIPG (lipase G, endothelial type)
- LPL (lipoprotein lipase)
- MOGAT1 (monoacylglycerol O-acyltransferase 1)
- MOGAT2 (monoacylglycerol O-acyltransferase 2)
- MOGAT3 (monoacylglycerol O-acyltransferase 3)
- MYO9B (myosin IXB)
- PCYT1A (phosphate cytidylyltransferase 1A, choline)
- PGS1 (phosphatidylglycerophosphate synthase 1)
- PITPNM1 (phosphatidylinositol transfer protein membrane associated 1)
- PLCB1 (phospholipase C beta 1)
- PLCB2 (phospholipase C beta 2)
- PLCB3 (phospholipase C beta 3)
- PLCB4 (phospholipase C beta 4)
- PLCD1 (phospholipase C delta 1)
- PLCD3 (phospholipase C delta 3)
- PLCD4 (phospholipase C delta 4)
- PLCE1 (phospholipase C epsilon 1)
- PLCG1 (phospholipase C gamma 1)
- PLCG2 (phospholipase C gamma 2)
- PLCH1 (phospholipase C eta 1)
- PLCH2 (phospholipase C eta 2)
- PLCZ1 (phospholipase C zeta 1)
- PLEKHM1 (pleckstrin homology and RUN domain containing M1)
- PLEKHM3 (pleckstrin homology domain containing M3)
- PLPP1 (phospholipid phosphatase 1)
- PLPP2 (phospholipid phosphatase 2)
- PLPP3 (phospholipid phosphatase 3)
- PNLIP (pancreatic lipase)
- PNLIPRP1 (pancreatic lipase related protein 1)
- PNLIPRP2 (pancreatic lipase related protein 2 (gene/pseudogene))
- PNLIPRP3 (pancreatic lipase related protein 3)
- PNPLA2 (patatin like domain 2, triacylglycerol lipase)
- PNPLA3 (patatin like domain 3, 1-acylglycerol-3-phosphate O-acyltransferase)
- PNPLA4 (patatin like domain 4, phospholipase and triacylglycerol lipase)
- PRKCA (protein kinase C alpha)
- PRKCB (protein kinase C beta)
- PRKCD (protein kinase C delta)
- PRKCE (protein kinase C epsilon)
- PRKCG (protein kinase C gamma)
- PRKCH (protein kinase C eta)
- PRKCI (protein kinase C iota)
- PRKCQ (protein kinase C theta)
- PRKCZ (protein kinase C zeta)
- PRKD1 (protein kinase D1)
- PRKD2 (protein kinase D2)
- PRKD3 (protein kinase D3)
- RAF1 (Raf-1 proto-oncogene, serine/threonine kinase)
- RAPGEF2 (Rap guanine nucleotide exchange factor 2)
- RASGRP1 (RAS guanyl releasing protein 1)
- RASGRP2 (RAS guanyl releasing protein 2)
- RASGRP4 (RAS guanyl releasing protein 4)
- RASSF1 (Ras association domain family member 1)
- ROCK1 (Rho associated coiled-coil containing protein kinase 1)
- ROCK2 (Rho associated coiled-coil containing protein kinase 2)
- SGMS1 (sphingomyelin synthase 1)
- SGMS2 (sphingomyelin synthase 2)
- SLC27A1 (solute carrier family 27 member 1)
- STAC3 (SH3 and cysteine rich domain 3)
- TNS2 (tensin 2)
- TRPC3 (transient receptor potential cation channel subfamily C member 3)
- TRPC6 (transient receptor potential cation channel subfamily C member 6)
- TRPC7 (transient receptor potential cation channel subfamily C member 7)
- UNC13A (unc-13 homolog A)
- UNC13B (unc-13 homolog B)
- UNC13C (unc-13 homolog C)
- VAV2 (vav guanine nucleotide exchange factor 2)
- VAV3 (vav guanine nucleotide exchange factor 3)
